PNN
Homo sapiens, Harmonizome dataset Pathway Commons Protein-Protein Interactions

pinin, desmosome associated protein.  (NCBI Entrez Gene Database, 5411)

Link: http://www.ncbi.nlm.nih.gov/gene/5411
Set type: interacting protein
Association: protein-protein associations from low-throughput or high-throughput protein-protein interaction data
Measurement: association by data aggregation

Genes (1172):
A1CF, ABCF1, ABCF3, ACIN1, ACLY, ACTB, ACTL6A, ACTR1A, ACTR2, ADNP, AFF4, AFG2A, AFG2B, AGPS, AHCTF1, AHNAK, AIFM1, AIMP1, AIMP2, AKAP8, AKAP8L, ALKBH5, ALMS1, ALYREF, ANAPC1,
ANAPC2, ANAPC5, ANAPC7, ANKRD30B, ANLN, ANXA11, ANXA7, AP1B1, AP3B1, AP3D1, AP3M1, AP3S1, APBB1IP, API5, AQR, ARAP1, ARCN1, ARF4, ARF5, ARFGEF2, ARFIP1, ARGLU1, ARHGEF1, ARHGEF2, ARID1A,
ARK2N, ATAD2, ATAD3A, ATG2B, ATM, ATP2A3, ATR, ATRX, AUH, AURKA, AURKB, AUTS2, BABAM1, BAG2, BARD1, BAZ1A, BAZ1B, BCAS2, BCL7C, BCLAF1, BCR, BDH1, BID, BLM, BPIFC,
BRD2, BRD4, BRD7, BRD8, BRIX1, BTAF1, BUB1, BUB1B, BUB3, BYSL, BZW1, BZW2, C19orf53, C1orf35, C1QBP, CAD, CADM1, CALU, CAMSAP3, CAND1, CAPG, CAPRIN1, CAPZA1, CARD10, CASC3,
CCAR1, CCDC59, CCDC9, CCNB1, CCNC, CCNL1, CCNL2, CCNT1, CCT2, CCT3, CCT4, CCT5, CCT6A, CCT7, CCT8, CDC16, CDC20, CDC23, CDC27, CDC40, CDC5L, CDC73, CDK1, CDK11A, CDK11B,
CDK12, CDK19, CDK2, CDK3, CDK8, CDK9, CDKN2AIP, CEBPZ, CHD1L, CHD3, CHD4, CHD7, CHD8, CHD9, CHEK1, CHERP, CHTOP, CIRBP, CKAP5, CLASP1, CLASRP, CLINT1, CLK2, CLNS1A, CLP1,
CLPB, CMSS1, CMYA5, CNGB1, CNOT1, CNOT10, CNOT12, CNOT3, COIL, COPA, COPB1, COPB2, COPG1, COPG2, COPS3, COPS5, COPS6, CPNE3, CPSF1, CPSF2, CPSF3, CPSF4, CPSF6, CPSF7, CPT1A,
CRNKL1, CSDE1, CSE1L, CSK, CSNK2A1, CSNK2A2, CSNK2B, CSTF3, CTBP1, CTBP2, CTNNA1, CTNND1, CTTN, CUL1, CWC15, CWC22, CWC27, DARS1, DAZAP1, DBR1, DCAF1, DCAF7, DCTN1, DCTN2, DDB1,
DDX1, DDX17, DDX19A, DDX19B, DDX20, DDX21, DDX23, DDX27, DDX31, DDX39A, DDX39B, DDX3X, DDX3Y, DDX41, DDX42, DDX46, DDX47, DDX5, DDX50, DDX52, DDX6, DECR2, DEK, DEPDC7, DGCR8,
DHX15, DHX8, DHX9, DIAPH1, DIAPH3, DICER1, DIDO1, DIS3, DKC1, DMAP1, DNAJA1, DNAJA2, DNAJA3, DNAJB11, DNAJB2, DNAJB6, DNAJC13, DNALI1, DNM1L, DNM2, DNTTIP2, DOCK1, DOCK2, DOCK5, DOCK8,
DPF2, DPY30, DRG1, DROSHA, DSP, DTYMK, DUS3L, DYNC1H1, DYNC1I2, DYNC1LI1, DYNC1LI2, DYNLL1, EBNA1BP2, ECT2, EDC4, EEF1A1, EEF1E1, EEFSEC, EFCAB14, EFTUD2, EHD1, EHD4, EHHADH, EHMT1, EIF2B2,
EIF2B4, EIF2D, EIF2S1, EIF2S2, EIF2S3, EIF3B, EIF3E, EIF3G, EIF3H, EIF3I, EIF3J, EIF3L, EIF4A1, EIF4A2, EIF4A3, EIF4B, EIF4G2, EIF4H, EIF5B, ELAVL1, ELF2, ELL2, ELP1, EML4, ENAH,
ENY2, EPB41L1, EPB41L2, EPB41L3, EPB41L5, EPPK1, EPRS1, EPS8L2, ERAL1, ERCC1, ERCC6L, ERH, ERLIN2, ETF1, ETV5, ETV6, EWSR1, EXOC1, EXOC2, EXOC3, EXOC4, EXOC5, EXOC7, EXOSC10, EXOSC4,
EXOSC5, EXOSC6, FAF1, FANCD2, FANCI, FASN, FASTKD2, FBL, FBRS, FBRSL1, FEN1, FERMT1, FHOD1, FIP1L1, FMR1, FOS, FUBP1, FUBP3, FUS, FXR1, FYTTD1, G3BP1, G3BP2, GAPDH, GATAD2A,
GATAD2B, GCFC2, GCN1, GEMIN2, GEMIN4, GEMIN5, GEMIN6, GID8, GMPS, GNA14, GNAS, GNB3, GOLGB1, GPATCH2, GPATCH8, GPC4, GPS2, GRK5, GSDME, GSPT1, GTF2I, GTF3C1, GTF3C2, GTF3C3, GTF3C4,
GTF3C5, GTPBP1, GTPBP4, GULP1, H1-10, H1-2, H2AC1, H2AC7, H2BC7, H3-4, H3C2, H4C6, HADHA, HADHB, HAGHL, HAUS7, HBS1L, HCFC1, HDAC1, HDAC11, HDAC2, HDAC6, HDLBP, HEATR1, HELLS,
HHIP, HIC2, HIP1R, HIRA, HIRIP3, HJURP, HLTF, HNRNPA0, HNRNPA1, HNRNPA2B1, HNRNPA3, HNRNPAB, HNRNPC, HNRNPCL1, HNRNPD, HNRNPDL, HNRNPF, HNRNPH1, HNRNPH2, HNRNPK, HNRNPL, HNRNPLL, HNRNPM, HNRNPR, HNRNPU,
HNRNPUL1, HSD17B12, HSP90AA1, HSP90AB1, HSP90B1, HSPA12A, HSPA1B, HSPA1L, HSPA5, HSPA6, HSPA8, HSPA9, HSPB1, HSPD1, HTATSF1, HUWE1, IARS1, IGF2BP1, IGF2BP2, IGF2BP3, IK, IKZF1, ILF2, ILF3, ILK,
INTS1, INTS12, INTS13, INTS3, INTS6, INTS8, IPO4, IPO5, IPO7, IPO9, IQGAP1, ITPK1, KANK1, KANSL1, KARS1, KDM1A, KHDRBS1, KHSRP, KIF11, KIF21A, KIF27, KIF2C, KIF4A, KIFBP, KMT2A,
KMT2D, KNL1, KPNA1, KPNA2, KPNB1, KRT1, KRT14, KRT16, KRT18, KRT19, KRT8, KRT9, KTI12, LAS1L, LDHA, LDLRAP1, LENG9, LIMS1, LMNA, LMO7, LRPPRC, LRRC1, LRRC40, LRRC47, LRWD1,
LSM1, LSM14A, LSM2, LSM3, LSM6, LSM7, LUC7L, LUC7L2, LUC7L3, LYAR, MACF1, MAD1L1, MAGED2, MAGEE2, MAGOH, MAGOHB, MAIP1, MAP2K2, MAP2K3, MAP2K4, MAP2K7, MAP4, MAP7, MAPK12, MARK2,
MARS1, MATR3, MBD3, MCCC2, MDN1, MED1, MED10, MED11, MED12, MED12L, MED13, MED13L, MED14, MED15, MED16, MED17, MED18, MED19, MED20, MED21, MED22, MED23, MED24, MED25, MED26,
MED27, MED28, MED29, MED30, MED31, MED4, MED6, MED7, MED8, MED9, MELK, METTL13, MGME1, MLF2, MLH1, MLKL, MLLT3, MOGS, MORF4L1, MORF4L2, MPP2, MRE11, MRPS18B, MRPS9, MSH2,
MSH6, MTA2, MTA3, MTDH, MTREX, MVP, MYBBP1A, MYCBP2, MYH9, MYO15B, NAA38, NACC1, NAF1, NAT10, NBN, NCAPD2, NCAPG, NCAPH, NCOR1, NCOR2, NDC80, NDUFA10, NELFB, NELFCD, NF1,
NFIC, NFKB2, NFKBIL1, NIBAN2, NIPBL, NKAP, NKAPD1, NOC4L, NOL8, NOLC1, NONO, NOP2, NOP56, NOP58, NPM1, NR2C2, NR2F2, NR2F6, NRG1, NRP1, NSF, NSUN5, NUCLEOLIN, NUDC, NUDT21,
NUF2, NUMA1, NUP107, NUP133, NUP153, NUP155, NUP37, NUP85, NUP93, NUP98, NXF1, OBI1, OLA1, ORC2, ORC3, OXSR1, PABPC1, PABPC4, PABPN1, PAK1, PAK4, PARP1, PARP4, PARVA, PARVB,
PAXBP1, PAXIP1, PBRM1, PCBP1, PCBP2, PCF11, PCGF3, PCGF5, PCLAF, PCNT, PDCD11, PDCD6IP, PDLIM7, PDPK1, PECR, PEG10, PEG3, PELO, PELP1, PES1, PFKM, PFKP, PGAM5, PHGDH, PHIP,
PICALM, PIK3R4, PIP4K2A, PIP4K2B, PIP4K2C, PKN2, PKP2, PKP3, PLA2G12A, PLEC, PLK1, PLRG1, PML, PNISR, POGZ, POLD1, POLE, POLR1C, POLR2A, POLR2B, POLR2C, POLR2D, POLR2E, POLR2F, POLR2G,
POLR2H, POLR2I, POLR2J, POLR2L, POLR3A, POLR3C, POLR3D, POLR3E, POLRMT, PPAN, PPFIA1, PPHLN1, PPIE, PPIG, PPM1D, PPP1CA, PPP2R1A, PPP2R1B, PPP6R1, PPP6R3, PRCC, PRKAG1, PRKDC, PRMT1, PRMT5,
PRP4K, PRPF19, PRPF3, PRPF31, PRPF4, PRPF40A, PRPF6, PRPF8, PRRC2A, PRRC2C, PSMC1, PSMC2, PSMC3, PSMC4, PSMC5, PSMC6, PSMD1, PSMD11, PSMD12, PSMD13, PSMD2, PSMD3, PSME3, PSPC1, PSTPIP2,
PTBP1, PTBP2, PTBP3, PTCD1, PUF60, PUM1, PUM2, PURA, PWP1, PYM1, QARS, RACGAP1, RACK1, RAD18, RAD21, RAD50, RAE1, RALY, RANBP2, RANBP9, RANGAP1, RARS1, RAVER1, RB1, RBBP4,
RBBP5, RBBP6, RBBP7, RBFA, RBM10, RBM12B-AS1, RBM14, RBM15, RBM17, RBM19, RBM22, RBM27, RBM28, RBM3, RBM34, RBM39, RBM4, RBM42, RBM45, RBM7, RBM8A, RBMX, RCN1, RCN2, RCOR1,
RCOR2, RECQL, RFC1, RFC2, RFC3, RFC4, RFC5, RFX1, RFX5, RIF1, RING1, RIOK1, RNASEH1, RNF111, RNF130, RNF17, RNF2, RNF32-DT, RNMT, RNPS1, ROCK2, RPAP2, RPL10, RPL12, RPL13,
RPL13A, RPL15, RPL17, RPL18, RPL19, RPL21, RPL22, RPL23, RPL23A, RPL24, RPL26, RPL26L1, RPL28, RPL3, RPL31, RPL35, RPL36, RPL36A, RPL38, RPL4, RPL6, RPL7, RPL7A, RPL8, RPLP0,
RPS10, RPS11, RPS12, RPS13, RPS14, RPS15, RPS15A, RPS18, RPS19, RPS2, RPS23, RPS24, RPS25, RPS26, RPS28, RPS29, RPS3, RPS3A, RPS4X, RPS4Y2, RPS6, RPS6KA4, RPS6KB2, RPS7, RPS8,
RPS9, RRP12, RRP1B, RSL1D1, RTCB, RTRAF, RUNX1, RUVBL1, RUVBL2, RXRB, RYBP, SAFB, SAP18, SAP30BP, SART1, SCAF1, SCAF8, SCML1, SCOC, SCRIB, SCYL2, SDAD1, SDC2, SEC16A, SEC23A,
SEC23B, SEC24C, SEC31B, SEH1L, SENP3, SEPTIN7, SEPTIN9, SERBP1, SETD1A, SETD2, SETX, SF3A1, SF3A2, SF3A3, SF3B1, SF3B2, SF3B3, SF3B4, SFI1, SFPQ, SHC1, SHMT2, SHOC2, SHROOM3, SIN3A,
SIRT7, SLC25A42, SLC25A5, SLIRP, SMARCA2, SMARCA5, SMARCAD1, SMARCB1, SMARCC1, SMARCC2, SMARCD1, SMARCE1, SMC1A, SMC2, SMC3, SMC4, SMCHD1, SMN2, SNAPC4, SND1, SNIP1, SNRNP200, SNRNP40, SNRNP70, SNRPA,
SNRPA1, SNRPB, SNRPB2, SNRPC, SNRPD1, SNRPD2, SNRPD3, SNRPE, SNRPF, SNUPN, SNW1, SNX12, SNX2, SON, SPATS2L, SPEN, SPTAN1, SPTBN1, SQSTM1, SREK1, SRP14, SRP19, SRP54, SRP68, SRP72,
SRP9, SRPK1, SRPK2, SRPK3, SRRM1, SRRM2, SRSF1, SRSF10, SRSF11, SRSF12, SRSF2, SRSF3, SRSF4, SRSF5, SRSF6, SRSF7, SRSF8, SRSF9, SSB, SSBP1, SSRP1, SSUH2, STAB1, STAG1, STAG2,
STAT3, STK24, STRAP, SUB1, SUGT1, SUMO1, SUMO2, SUMO3, SUPT16H, SUPV3L1, SYMPK, SYNCRIP, SYNE1, SYNE2, TAF12, TAF15, TAF2, TAF5L, TAF9, TANC2, TAOK1, TARDBP, TBL1XR1, TCEA2, TCOF1,
TCP1, TFAM, TFIP11, THAP1, THOC1, THOC2, THRAP3, TIA1, TIAL1, TJP2, TLN1, TLN2, TMOD3, TMPO, TNFAIP2, TNPO1, TNPO3, TOE1, TOX4, TPR, TPX2, TRA2A, TRA2B, TRAP1, TRIM21,
TRIM25, TRIM28, TRIP12, TRIP13, TRMT1L, TRMT6, TRMT61A, TRMT61B, TRRAP, TRUB1, TSG101, TSLIG2, TSLIG3A, TSLIG3B, TTC27, TTF2, TTK, TTN, TUBA1B, TUBA1C, TUBA3E, TUBA4A, TUBB, TUBB1, TUBB3,
TUBB4B, TUBG1, TUBGCP2, TUBGCP3, TUBGCP4, TUFM, TWF1, TXN, U2AF1, U2AF2, U2SURP, UBA5, UBC, UBE2I, UBE2M, UBE2N, UBE2Q1, UBE2S, UBL4A, UBN1, UBR5, UBTF, UCHL5, UMPS, UNC45A,
UPF1, UPF2, USO1, USP10, USP24, USP39, USP48, UTP14A, UTP18, UTP4, UTP6, VAMP8, VANGL1, VASP, VIM, VPS33A, VPS33B, VPS36, VPS51, VRK1, WAPL, WDR18, WDR26, WDR33, WDR36,
WDR5, WDR74, WDR77, WIZ, WRNIP1, XAB2, XPO5, XPO6, XRCC1, XRCC5, XRCC6, XRN2, YAF2, YBX1, YBX2, YBX3, YEATS4, YLPM1, YTHDC1, YTHDC2, YTHDF1, YWHAB, YWHAE, YWHAG, YWHAH,
YWHAQ, YWHAZ, YY1, ZBTB7C, ZBTB9, ZC3H11A, ZC3H13, ZC3H14, ZC3H18, ZC3HAV1, ZC3HC1, ZCCHC10, ZCCHC17, ZCCHC8, ZFR, ZMYM2, ZNF281, ZNF30, ZNF326, ZNF638, ZNF687, ZRANB2
